# plant organ culture

Organism: Homo sapiens
Source: Harmonizome dataset TISSUES Text-mining Tissue Protein Expression Evidence Scores
Set type: tissue
Association: protein-tissue associations from automated text-mining of biomedical literature
Measurement: association by text-mining

The culture of excised organs in a suitable aseptic medium. Roots, leaves, embryos, meristems, and many other plant structures have been successfully maintained in culture. For example, chemical factors affecting sex expression have been studied using cultures of isolated flowers, and root nodule formation has been investigated in cultures of legume roots. (BRENDA Tissue and Enzyme Source Ontology, BTO_0003841)

Genes (122):
LRBA, FDFT1, FDPS, HPD, RB1, SGCD, LUM, CLNK, SEPTIN4, ABCB5, ST8SIA6, ZFYVE1, HMGA1, PANX3, RANBP3, PAGE5, TECR, PANX2, HMGCR, CASD1, MGAT3, SRM, CYP2C8, ST3GAL3, TRAF2,
KHDRBS3, CSPG4, POLK, PNMA1, GUSB, TNFRSF10A, LSS, CYP4V2, UCN2, ODC1, KLF6, CDKN2A, DHX9, B4GALNT2, CYP2C19, MCAM, DDC, MLANA, FABP7, CYP2C9, PANX1, MT2A, TAT, KIR2DL3, ITGAV,
EN1, KLHL27, KIR2DL1, H2BC18, H2BC26, H2BC9, PDGFA, H2BC5, H2BC1, SCN2A, H2BC7, H2BC4, GLUL, CYP1A2, MC1R, CRK, PNMA2, HBD, SLC25A16, SRSF1, CDH2, TYK2, DECR1, ELAVL1, PFN1,
SOX10, PPIA, MGAT5, CXCL8, WDHD1, GAPDH, F10, GGPS1, MITF, PAX3, CCND3, HBB, UGT1A3, SLC35A2, TIMP3, ITGB1, CALR, IFNA2, POR, BSG, CDK6, DKK1, UGT1A7, ANXA2, UGT1A10,
UGT1A5, UGT1A8, UGT1A4, ABCB1, CD9, COL18A1, UGT1A9, LGALS7, IGHV3-30, IFNG, LAMP1, SP1, UGT1A1, LOX, STAT3, CTNNB1, ACHE, CYP2D7, BMP7, FN1, CYP2D6, MYC
